Cell type: Cancer cell, Undefined, Acute T Lymphoblastic Leukaemia
Species: Homo sapiens
Database: CellMarker 2.0
Cell Ontology: CL:0001064
Papers: Enhancer Hijacking Drives Oncogenic BCL11B Expression in Lineage-Ambiguous Stem Cell Leukemia. Cancer discovery 2021 (PMID 34103329)
Tissue: Undefined
Condition: Acute T Lymphoblastic Leukaemia

Marker genes (3):
- CD1A (CD1a molecule): experiment (PMID 34103329)
- CD5 (CD5 molecule): experiment (PMID 34103329)
- CD8A (CD8 subunit alpha): reported as CD8; experiment (PMID 34103329)
